Organism: Homo sapiens
Source: Enrichr library ProteomicsDB 2020
Set type: proteins with high abundance in a cell line or tissue by mass spectrometry
Resource: https://www.proteomicsdb.org/

Genes (516):
LMNB1, RBM23, FBXL15, ATP9B, HCFC2, RB1CC1, SENP2, WASF1, PIGG, PATZ1, SOD1, FBXO11, CAPZA2, PAN2, CAPZA1, POP5, BRD1, ACOX1, ALKBH3, HBA2, TTC21B, TFPT, CCND3, KANSL3, YPEL5,
DDAH2, TTC14, GNPDA1, TYMS, BANP, PTPRK, ARRB2, ZBTB40, MCM4, DHX35, UPRT, ARHGAP19, PREP, RHOG, NEDD4, VAV3, C1QBP, C1orf50, GPATCH1, LEPROTL1, TUSC3, ABRACL, ARHGDIB, SAP30, DGKH,
CDAN1, RAE1, FDFT1, SELENOF, BDH2, PCNA, HNRNPLL, KDM6A, SRPK2, LEF1, SNRPD1, RGL2, SARDH, ATP1A3, LIG4, HAUS2, SREBF2, WDR41, DDX39A, PRKAB1, USP47, BICD1, NDEL1, DAZAP1, MZT1,
CARHSP1, PRPF38A, PIAS4, TUBB, CHAC2, EXOC6B, ESYT2, EMB, CXCR4, TOMM6, VIRMA, GNB1, DDX17, DIAPH2, PSMB4, ARL4C, CASP8, RUFY3, UQCRFS1, CASZ1, HMBOX1, NAT14, RPS26, ACTR1B, ZBTB35,
SATB1, FRA10AC1, ULK3, RAP2A, GTF2H5, DYRK1A, GLUL, RSPRY1, TRMT2B, SLC25A35, RXRA, LMBRD2, ACO2, USP11, CBX8, MAGOH, SSH2, FECH, PIAS1, MYBL2, PRKCA, THEMIS, MUL1, ADH5, RPS27A,
WDR1, DYNLL1, CAPG, NIPA2, BARD1, CUTC, RPS6KA5, INPP4A, TXN2, NEO1, RNF10, EVI5, INTS15, KANSL1, HACD3, LMTK2, PPA2, ARHGAP39, PAK2, NIPA1, RASA2, WRAP73, TOPBP1, ITGB8, THAP12,
H1-5, LRWD1, PALM, TTF1, PHAF1, DIAPH1, PDE6D, LRIF1, SUFU, PIKFYVE, PLEKHA1, RNF123, DSCC1, SERGEF, TCP1, AP4M1, PIK3CA, CEP128, RAP1GDS1, SEPTIN6, CCNL1, STK39, NUP62, ERGIC2, AIP,
TUBGCP5, CENPQ, NEK1, AGO3, ZDHHC17, HNRNPH1, BIRC5, ARIH2, SRSF3, GSTCD, PRKCQ, POLG, CDK6, WDR54, SPIN1, EFTUD2, CD7, RANBP9, HMGXB4, SRSF8, IFT122, GPN2, NSMAF, ZNF511, BRD7,
MAPT, RNF126, MED19, CRKL, AMZ2, MANSC1, JADE3, TSEN54, MAZ, CCT2, SENP6, SSBP1, RANBP1, ACTL6A, RNF139, TUBB8, CETN3, CBFB, COPS4, DCP2, NUDT1, SKIC8, ZDHHC6, RPP21, ACOT7,
PREB, LRRC14, RPAP2, SPICE1, RFC4, MAP1A, CCNL2, ARID5B, STK3, BAP1, TBC1D7, CDC42, GLRX5, GATA3, WDR62, MND1, GABARAP, PTPRE, ZAP70, AP1S1, RFXANK, VLDLR, PRDM10, DCK, XRCC6,
DCAF7, SCML2, ZNF512, GNB1L, HDAC8, RAD51, HAGH, ARL6, NDRG3, EPHX2, TMEM123, CEP44, SNRNP35, CHD1L, ZMYM1, PLAC8, LSM5, SEPSECS, ARID4A, LSM2, REST, EAPP, SMYD3, SORBS3, RSBN1L,
BIN3, TMUB2, CHD3, RAC2, MDP1, ELAVL1, RBM15B, FSD1, HRAS, ACAT2, BCL11B, RBBP4, TPCN1, MAPK8IP3, ZNF346, RFX7, RCC2, RPL26L1, APOB, XPA, HAT1, ACTR1A, RNASEH2C, RAP1GAP, OSBPL7,
VTN, CERS6, FBXL12, LSM4, TNRC6C, KCNAB2, CDK8, MOV10, TBX3, STARD3, SMARCB1, BLOC1S2, SUDS3, PLCG1, RPRD1A, MYL6B, WDSUB1, CAND2, TRAF6, SERINC3, AP5B1, RUNX1, TUBG1, SLC35A3, DMXL2,
GDI1, RPAIN, U2AF1, NFATC3, TMEM147, MED31, BTN2A1, CMPK2, SLC12A7, STYX, SENP8, DNAJB1, PM20D2, TMEM50A, MTPN, KATNB1, MAFK, FOXJ2, OGDHL, CSPP1, SEPTIN3, MYO1G, C2orf76, ZNF24, ACBD7,
TATDN3, EDC4, CLEC11A, HMGB2, USP14, GNG2, PAXIP1, SNRPC, STXBP1, SSRP1, WDR83, TTC5, FAM169A, UNC13B, CISD1, FAAP100, SDHD, WRN, PBRM1, STARD13, HDAC4, SUPT3H, GTF2IRD1, DDX39B, HINT2,
PHF6, WDR47, CORO1A, FDPS, TMEM38B, SH2D1A, RNF168, TBL1XR1, CCDC82, PSMC3IP, TSLIG3C, RBBP7, MCRS1, RCCD1, SIK2, FBXL20, CENPU, PHF10, KANSL2, SEPHS1, RALGAPA1, RNASEH1, LIN9, CCT6A, CA8,
TAPT1, USP40, OXNAD1, ZNF740, PCGF5, ATP6V1F, EMG1, RERE, ENGASE, PGAM1, TRERF1, ENO2, PRC1, DDX59, MAP3K2, CAPZB, TTC33, VTA1, NXT1, LSM3, WDR89, RIC8B, IDH2, RAD54L2, AP3M2,
HNRNPA3, HECA, BRAF, SCAI, ACSF3, ADA, PXK, CD3E, PHF21A, ECI2, ALYREF, KBTBD4, ZNRF1, GABARAPL1, GCAT, USP6NL, STMN1, FTH1, LDB1, NAP1L5, PHF12, PLA2G15, PLXNA2, BOLA2B, CD3D,
DFFB, TSG101, TMEM120B, LCP1, NENF, GAMT, HNRNPR, NEK7, CDK5, ARB2A, TMEM68, KBTBD2, GRK3, HELZ, ARHGEF6, CHURC1, RNASEH2A, CDK17, SF3A3, GMFG, FCER1G, CBX5, PRPF19, GPN3, BRI3BP,
IFI16, VAT1, NUDT2, KHDRBS3, GNA14, ATP2B4, FSD1L, CCDC71L, C12orf57, ACD, RAB1B, PNPLA2, AHDC1, GRAMD4, ACSF2, LCK, MAPK9, TUBGCP2, EIF4A3, ETS1, KAT7, VPS8, LIN37, KBTBD11, NISCH,
HJURP, ADAT1, MTX1, PGS1, TTC9C, DDX41, BRMS1, VPS26B, LANCL1, ALG9, SPHK2, DHPS, KDM2B, NFYA, CLGN, RNF7

Gene set: Hematopoietic JURKAT BTO:0000661 Jurkat R3
